Organism: Homo sapiens
Source: TFLink, small- and large-scale evidence (part 2 of 3)

Targets, continued:
SOX7, ECHS1, MRPS35, RPA1, INTS8, DDIT4, MCRS1, MIMS1, TAF6, WDR43, CHML, RELCH, MDM2, UPRT, ITGA7, PRR29, NIPA2, MEGF8, TYSND1, RBM15B, PPTC7, BBLN, FOCAD, CAMP, PIR,
SERPINI1, CDC40, ACTR2, DZIP1L, ACACA, SLC37A3, GALK2, MITD1, PCDHA13, SLC25A37, DNMT3A, MAP2K1, TBC1D19, PARK7, SELENOS, ATRAID, PRPF38A, POLA2, MICALL2, CENPS, OTOP2, ST20, YME1L1, MLXIPL, ZHX1,
PELI3, NFE2L3, ANKRD46, RPS3, H2BC12, ARFIP1, HOXC6, CGGBP1, TNFRSF1A, MPIG6B, RNF223, USH1G, VIRMA, CPM, DCTN2, ATN1, KNL1, RPL18A, CHUK, ARRB2, ADAP1, HTATIP2, RPL17, SRP72, MFSD8,
SLC9A5, DHDDS, FBXW5, ZNF512, USP36, UGT1A6, THRA, FGF12, CLPTM1L, CCNT1, TAX1BP3, IWS1, SPR, FOXJ2, RUSF1, MBLAC1, THSD4, ABHD17C, CCDC125, SPATA12, SEC61G, PGAP4, TNFSF9, TMEM254, SNX15,
HECW2, TMEM121, CYB5R4, PTPDC1, RCC2, ANKS3, PPP3CA, SLC66A3, ANLN, NCEH1, CFAP210, FARP1, ERGIC1, LRRC46, GLE1, DHX29, ROPN1L, PIEZO1, TM7SF2, DDIAS, SIAH1, DCAF12, PCDH9, WNT5B, EPS15,
TRIM37, CLPB, ANKRD49, XPC, GALNT18, IFI30, CLGN, FAM187A, NPEPL1, CCNYL1, TMEM101, TMEM256, HMGB3, ZFX, TRAPPC11, PDE12, INCENP, HLA-DQA1, CYB561A3, MTCL1, AKT1S1, SNX29, DNAH6, TMEM134, CKLF-CMTM1,
OGT, ZNF837, MYRIP, RAB3D, SAP30, ODAD3, TERF2IP, TXNRD1, CCDC34, CCDC167, TRAPPC2L, RHOC, B3GALT4, FASTKD2, KLHL21, PPIB, EMC3, MXD1, SRCIN1, MED7, RFX5, LCOR, ECD, HMMR, CILP2,
PADI2, ELN, DYNLT1, IMPA2, THG1L, GTSE1, NMT2, PHLDA2, SNX6, HNRNPAB, COA5, L3MBTL1, HLA-C, CKAP5, IQCH, ZCCHC2, TOMM20L, ACTR8, RPS10-NUDT3, FAAP100, ATOSA, TMEM79, SYNE4, DESI1, HINT1,
RAB7A, CAPZA2, GTF2H4, DPF3, PRKAR1A, RAB40B, SHCBP1L, DUSP10, SUMO2, ASPH, EXOC4, IRAK2, RIMOC1, ARPC3, DUSP23, PCDHB13, ARAP1, FBXO5, SECISBP2, ZBTB7A, SAXO6, TXLNA, PPP1R3E, SPPL3, WDR35,
POLR2M, AGPAT1, PCGF6, MREG, MECR, ZNF559, AKR1D1, THRAP3, CYP2E1, ACYP1, PC, SPDL1, ANGEL2, CREB1, TRIM32, DLX4, CARS2, CPSF2, NFATC3, REV3L, TUBB, MYO9B, C2CD3, BBS4, ZNF337,
KRT7, BRK1, NFKBIB, ZNF512B, NAPRT, MICU2, PAOX, IRF6, SKA3, STX1B, KIAA0586, DST, QPRT, CEP131, GCNT2, CCNJL, CDON, LRP12, MESD, ELAPOR1, NECAB3, GJC3, CLN6, DPH2, CYBC1,
STX16, OST4, COL5A1, TSG101, IFNGR1, PPP1R35, ARID5A, RFX3, FGFR1OP2, PXYLP1, PRR7, AFTPH, SSRP1, TRIAP1, B3GNT4, FBXL13, ZNF569, ADAM15, HRH2, CXCR4, FICD, MDN1, CNGA4, BAZ1A, KPNA4,
DCP2, HES6, ZNF416, VWA5B2, SCAF4, PITPNC1, ZNF737, ALKBH4, MYL6, SPA17, ALG2, IQSEC1, ALAS1, ADGRA3, C2orf81, KLK10, TLE1, CFAP36, GNAT1, PRKRIP1, H2BC9, TYW2, KMT2D, RFC5, CCDC148,
CYTH1, GPHRA, MCM3, CEACAM19, RAB37, BRPF3, BCAS2, PCBD2, ATXN7, DCAF5, HUWE1, FNBP4, KITLG, ATP8B2, EOLA1, MRTFA, RIGI, FAM193A, SLC33A2, PSMC2, GLUD1, MRPL27, GTF2H5, UTP20, ZC3H7B,
C2CD2L, MST1, RRS1, BSN, NUAK2, ADGRG6, KIF1C, IGSF9B, SLC2A4RG, RBL1, NBEAL2, APOLD1, ARHGAP1, MRPL3, MCFD2, TMEM186, TWF1, INSIG1, RWDD2B, CDC42BPG, WDR5, MR1, SMARCD2, RAB3A, LMBRD2,
ZNF354B, NECAP1, FAM3C, MAZ, OSER1, DGLUCY, ZSWIM1, TRAF7, RPS15, WWC3, PNKD, RNPC3, PDE4C, DCAF13, SLC9D1, ABHD14B, MTLN, NKIRAS2, GPR180, RACGAP1, RAB39A, CYP19A1, YTHDF3, RAB22A, CTDSP2,
SLC20A1, CHTOP, RIPK2, TRAF3, COL8A2, STX16-NPEPL1, CDKL4, ZNF48, CDC5L, POR, DCAF1, ZNF581, MTAP, ATM, SLC25A29, PPCS, SACS, SRR, NDUFAF1, PPIL3, EIF2AK1, POLR2F, QKI, IZUMO4, VBP1,
PPIL2, BBS10, PLA2G4C, ABTB3, ZFYVE21, NCOA5, ABCD3, C4orf46, PPP1R2, B3GAT3, COPS3, ZFP36L2, VARS2, MON2, CKS1B, ZNF557, TSEN54, RAF1, CIPC, ZNF839, IRF7, RNF41, SUMF2, POP5, RIC8B,
TCTN1, RDX, KPNA2, ASF1B, ZBTB14, FBXO45, KIF9, H2AC4, BACH1, DYRK3, PNN, COL13A1, CLIP4, CLTA, GET1, ACP2, IFT74, FBXL20, DNAAF19, ATP5PF, NQO1, MTMR2, TMC8, CARF, CDKL3,
TBC1D25, AMZ2, GALNT14, ZNF845, KLF6, INF2, MCM10, DDX56, TUBB2A, PPM1J, PIMREG, PPM1K, CELSR2, ANKRD12, PPP4R2, FFAR2, SLC35F6, DGAT2, ZNF784, LRWD1, KCNJ10, TOM1L2, HSPG2, COX11, IKZF4,
PSMC5, HADH, SKIC8, COMMD7, TAP2, URI1, ARSD, AUP1, CCT7, PRRC1, HNRNPK, BRAP, STX8, ALG13, JAG2, PSMD7, NR3C2, PAN2, MTMR12, STON2, CCN1, COPS7B, EIF1AX, WDR59, ADAT2,
SEZ6L, MICOS13, SPOPL, MIGA1, TBPL1, SLC25A1, CYGB, CLHC1, BHLHA15, GARIN5A, PIKFYVE, SLURP1, FXR1, MDC1, SNX33, PIK3R4, ZC3H8, SMYD5, TSPAN31, TLE6, PRPF40B, ZPR1, ABHD8, SKA1, ZNF789,
SYCP2, FOSL1, RAB33B, PPP2R5B, RNF167, CHTF18, TNFRSF10C, SLC25A36, GLCE, SPRY2, PARP6, ZNF574, ABCE1, OSCP1, TTC17, UBE2I, EXOSC1, PLPP3, ZFAND3, ERN1, ARL8A, PLEKHH2, SLC35H1, DELE1, ILF3,
FAN1, POLR3G, GK, NOL12, SLC6A8, UBTD1, PRDX1, CENPW, OIP5, TK1, GBF1, KIF16B, LRFN3, SCO2, CRACR2A, PPP2CB, SQLE, TRIM62, DTWD1, ISCU, SELENOH, PRPF40A, PRMT2, MLYCD, SAMM50,
TGFA, ESYT1, RBM3, PCTP, TRAM1, LYPD3, KDM5A, PSMC1, ZNF530, SH2D3C, AGBL5, TRIM39, SORBS3, PRKCE, ATP10D, CAMK1, PTK7, ADGRV1, ZNF18, PNRC2, MRPS22, GREB1, ATP7B, LCA5L, RNF170,
CTU2, FAM114A2, PFN1, HSPA1A, COX15, FKRP, C22orf39, AP3B1, SPNS1, UNC79, ATF7IP2, HOOK3, HNRNPH3, RER1, SINHCAF, VKORC1L1, TMEM237, LRRC41, EFCAB6, UBTF, NUP133, MFSD1, NTNG1, PARP16, EFHB,
PIM1, H2AZ1, MED12L, TUBA1B, MMS19, DTNA, TSLIG3C, LAMTOR1, L1CAM, SSR1, UBL3, RBMXL1, AP4B1, PHF19, SFMBT1, PJA1, MAPK3, ANKS6, CSMD3, LRATD1, S100A2, KLHL18, C1RL, LTAP1, TMEM183A,
CYP2U1, IPO11, FIBCD1, TMEM69, LIAS, TTC31, OGFRL1, SF3B3, KIF26A, B3GNT5, UBXN4, RFX2, HS6ST1, SUGP2, FAM120AOS, SENP7, GPATCH3, EIF3E, GRB2, NR2F2, DYNC1LI1, KCNJ4, SLC35G1, RDM1, POLE3,
FBXO11, RPL19, BICRAL, TAS1R1, LRRC74B, RSPH3, PCSK7, FAM222B, NCR3LG1, EDA, MTA2, GULP1, NEK4, CORO7, HECA, TRAF1, STAG1, BUD31, ATG16L2, CLN3, AHCTF1, ZBTB10, CORO1B, VPS50, TRIM45,
VAC14, AMIGO1, EMC8, AKTIP, POLR2H, APOL2, SIN3B, NDST1, ELMO3, PSD3, ZNF689, NCBP1, ZSCAN25, PRMT6, BTK, SETD4, TMEM214, MARK4, NSUN2, PTPN23, PDE6D, FAM50B, NICOL1, SF3A3, TMC7,
TMEM127, SPTSSA, TTI2, DDX28, UQCRB, CRNKL1, SCN4B, RUFY2, ARFGAP2, CEACAM7, MED28, RBM18, NOTUM, RECK, PSME4, PI4K2B, ARHGAP23, ABCA4, SH2D6, FAM185A, INPP5E, TRMT1L, PNPO, ZNF816, LMBR1,
ECH1, CALB2, HSD11B2, SHOX2, SLC4A8, COBLL1, POLN, ROR2, SYT5, NEMP2, CDC20, TCAF1, CASP9, RGMB, EEIG1, PRELID1, C6orf52, PTPN4, MRPL19, LRRC71, JOSD1, RTL8B, C9orf40, RTF1, MPHOSPH9,
NFATC2, KIFBP, PSMA5, MGAT1, PLGRKT, EPCAM, MVP, IFT57, NPAS2, CFAP418, NPIPB2, IER5, DNM1L, IMMP1L, USP42, ADRA2B, FBF1, AZI2, REEP6, EPHB3, C7orf25, MPZL1, CRBN, PSMB9, LETM1,
LACTB, TRMT11, GPR160, CYB5B, TTYH2, CTDNEP1, ZNF627, C6orf89, RFXANK, KLHL5, TLR5, AMPD3, SEPTIN10, ANKRD36B, MDP1, AKAP13, BMP6, TRIM24, HMGN5, RPL36A-HNRNPH2, RNF166, CHD2, DHCR7, ARMC7, NAA10,
SENP8, PRSS16, NKD1, MDH1, SLC25A32, RFC1, CPNE1, PQBP1, CCDC43, TJP3, CREM, ZBBX, MICB, MRPL4, INO80B-WBP1, GZF1, ARSG, CUTC, RGS5, CEMP1, MST1R, TMEM120B, SZT2, ATG16L1, KSR1,
DPAGT1, ZDHHC7, PJA2, NFKB1, RAB2A, BRINP2, ZCCHC4, SUFU, ASAH1, SLC25A25, CUL7, SS18L1, C3orf80, EIF3B, GABPA, TIFA, KCNJ11, RMDN3, TGM1, ZNF548, ATP1A3, SDHD, CHEK2, NUDT5, ZC3H13,
CUL1, SGK3, CYREN, EFHC1, NDUFB6, SLC35D4, CAPN14, GLIPR1L2, ZNF562, DLG5, FAM174A, MAPRE2, PLEKHB2, NMT1, ZNF282, ZNF692, GLOD5, NMB, HOMER2, LANCL2, RAB9A, UGDH, FASTKD1, ZNF302, CEP72,
DHRS4, SLC5A6, RIC8A, ELOC, GPX8, CARS1, RSPH1, STRA6, RHEB, POMT2, IARS1, ZDHHC3, ZNF580, PGP, EMX1, ARFGEF2, OCIAD1, CIAO2B, E2F1, HEATR3, NAXE, ZNF808, ISG20L2, MTR, CENPF,
IFRD2, SPC25, TRPM7, RABEP1, ZSWIM8, DEPDC1B, KLHL8, NCOA2, TRIM41, NLRC5, SMG6, LRTOMT, CEP63, PTCD1, SPACA9, CERS1, PRKCSH, ZNF736, MED21, PKP1, ALYREF, NBPF26, C2CD5, LMLN, XKRX,
E2F3, YWHAZ, NDUFB9, SMCR8, WNT9A, KIFAP3, TLE4, CD47, MAGED2, DIRAS2, CHPF, PARP12, VCP, PIAS2, POLG, DUS4L, ERCC3, CIB1, VAV2, APMAP, MYO15A, TMEM82, MCF2L, C1orf159, PFKM,
DRC9, TMEM161B, CFAP65, GABRE, G6PC3, TRAK1, PPIA, CHN1, SRP19, COPS5, ENOSF1, SRSF1, PIGZ, PPP4C, CCDC15, LONP2, INTU, TRMT2A, KIF13A, RNF220, PGR, DDX49, RPL21, NYNRIN, PLEKHG4,
RAD23A, B4GAT1, AGBL3, RAD1, ZBTB17, ZNF354A, GTF2IRD1, ARSA, CIMIP5, SIRT2, CTSB, HEXIM2, GLRX5, DPH3, RALA, H2BC26, MYRF, MYO7A, TRAF4, NR2C2AP, HEMK1, BNIP3L, TNRC6B, UBE2D1, CCDC174,
DCTN3, HEY1, BCAP31, DNAJA3, COX5B, RUNX1, RRAGA, KDM7A, NOX4, AMOT, KLHL7, ZFPL1, COX17, TP53INP1, MTFMT, CTTNBP2NL, LSM14A, TRAF6, TMEM105, ZNF740, NECTIN1, MESP1, ATP8B1, EEF2KMT, RICTOR,
ALG6, SEC16A, CROT, C1GALT1, HAS3, NACC2, DPM1, GOT1, CATSPERD, POFUT4, DDX24, AFF4, UBALD2, MAP7D1, METTL8, TBL3, SLC25A15, IFT52, MOSPD3, ZP3, CRIPAK, MYH14, SELENOO, KLC3, CA13,
SLC2A6, MED16, IFT172, SULT1A1, DOCK7, NUP107, DNAJB14, TXNDC16, SLF1, RBM26, PROM2, CHST11, ZDHHC24, PRR14L, TRAPPC1, CDK20, ELL2, RBM19, TSPAN4, TMEM116, CASK, ASB6, ZNF253, NSMF, NR2C2,
PGPEP1, DHX33, PRDM11, NHSL3, SLC22A5, HNRNPA1, NFATC4, PLEC, E2F4, ZNF511-PRAP1, MCF2L2, PLS1, SAMD4B, RYK, GEMIN4, KCNV1, NXN, PAM16, SHOC2, PCLO, ARHGEF1, KLHL35, RPS23, ITGAE, MTFR1L,
SCN2A, EXOSC5, EFNA3, ATP13A2, TESK2, CD274, LHPP, RFC4, UQCR11, FAF1, TRPT1, FLVCR1, LTBP2, ANKIB1, XPNPEP3, PRSS27, SAP25, RCHY1, CORO2B, NFKBIZ, RAB40C, SARNP, ARHGAP5, CADM2, RFX7,
POFUT2, VPS11, VAV3, H2AC11, MGRN1, DNAL4, PXMP2, ALKBH6, CTNND2, NUDT4, RBM7, DHX57, PIK3CA, ZNF362, UPF3A, LIMS1, PPP2R3B, ZNF318, PTPRA, GGNBP2, SPINT2, ERMARD, ZNF697, CFAP206, SLCO4C1,
ITGAV, DECR2, HSPA8, CAPN8, SLC50A1, CCND3, SLC25A35, MIMS2, TESMIN, SEMA3B, SYT17, PKD2, AKAP1, POLI, RPP38, CTBP1, GGCT, TRIM44, PIGV, FZD2, NKD2, RBBP4, MYEOV, NUP62CL, CRADD,
ZNF205, CSRP2, WDR11, ZBTB37, ZNF672, C21orf58, ETFA, LSP1, HS3ST3B1, PIK3R1, EP400, SCPEP1, ZNF138, CALU, BMP8B, SLC24A1, MAPK9, EP400P1, ETV2, RABL6, NUTF2, ZBTB34, ERF, ANKRD54, NAPG,
NUP35, FAM81A, IER2, TIMCC, FAM50A, CHCHD10, PDZD7, RINL, ECE1, ABRAXAS2, BCKDK, BRSK1, QPCTL, SGO1, PURA, LDB3, RHBDD3, TRIM23, ATG10, SLC15A4, GNPNAT1, ZMAT2, RPS24, DPM2, ZNF775,
LGALS3BP, RAB25, MASP2, WDR62, TAF1B, DCTPP1, ELOF1, TRUB1, GPR155, ELP4, LBR, SYT12, DMXL1, S100A11, CUL5, RB1CC1, BSPRY, KCTD7, RPS19, RHOG, IDS, SLC7A8, DCUN1D5, RBIS, TNIP1,
CINP, NDUFAF7, PRMT9, TSR2, BCL11B, NBPF3, KBTBD2, CBFA2T2, DCP1B, BFSP1, AHNAK, RPS15A, METAP1D, MAP2K3, IL17RB, SH3GL3, MAP2K5, JRK, BAHD1, REPIN1, HEATR1, HIKESHI, SURF2, TPGS2, ZNF284,
C8orf48, NR1D2, RPL23A, PIK3IP1, UBXN2A, TSACC, DNMT1, SETD5, AHSA1, CAMK2N2, RIF1, FAM120A, DNAJC10, NFIA, FZD4, PLAGL2, ZNF83, PNP, MLF2, RHOV, NEDD1, LMNB2, FBXO34, EID2B, TASP1,
DYNLT2B, MBIP, ARNT, ANKRD40, ANKRD6, TMCO2, ADCY9, RANBP2, ZNF765, PMEPA1, STEEP1, UFSP1, HLA-DPB1, FER, ZNF333, MAX, LGALS3, HERC3, PCNT, RPL10A, FOSB, PLAC8, CERS5, NONO, ZNF286B,
PSMB3, ELF4, ANKHD1-EIF4EBP3, STK11, PRICKLE4, ZNF107, DOCK5, BOP1, CENPK, STXBP5, RNASE4, YTHDF2, ZNF550, TEX30, SLC35E2A, RPGR, MB, CMTM8, ADGRE5, ODAD1, MT-ND3, GNPDA2, ENGASE, LAMP2, AAR2,
OAZ2, CNPY4, ATP2C1, DPF1, SVOP, FBXW2, CIDEB, ARID3A, RANBP9, SNW1, DEDD2, PBDC1, PAAF1, SPOP, PGAP2, ATP5ME, ZNF586, AP3M2, DIPK2A, OGG1, ULK4, ZNF322, RNASEH2C, AQP11, NADK2,
COX19, CEBPG, BTBD10, SLC45A3, ACTMAP, CGRRF1, CHKA, SLC30A5, PARS2, OXLD1, RPL6, TRAM1L1, LRRC45, TMEM9, KDM3A, KLK6, TTLL3, KLHL28, SDC1, SLC35D2, RSRP1, WAC, TACC3, UBE2G1, NIPSNAP1,
ZNF862, FUCA2, SPG21, WDR93, MAP4K5, SLC20A2, AP5M1, ZDHHC14, GSDMD, MNAT1, MOAP1, NOP14, BCKDHB, ZNF706, SUPT3H, ARID1A, PLK1, ZNF41, LPCAT1, TMEM250, AKIP1, GATC, RUFY3, PTAR1, VRK3,
DCUN1D3, RABIF, PRDM4, EML1, NEK11, MAGOHB, DMAP1, CEP164, CISD3, GLT8D2, SNX24, SOCS2, FMN1, RPS6KA5, CCAR2, CENPP, NEU3, KIF3B, MRPL45, GLUL, SPATA7, GOSR1, TRAPPC4, RND1, TRIP12,
FGFR4, DPP9, SETDB1, ANKRD22, RNF115, SURF1, CRIPT, MARCHF5, NCBP2AS2, OSTC, LHX2, USP53, FADS3, GSKIP, RFNG, FPGT, ACSL4, CXXC1, CEP152, PCYT1A, IQSEC2, ZC3H7A, USO1, MTG2, WDR19,
ARHGAP21, SS18, CLU, DPF2, SCRIB, SH2B3, NRARP, PRR5-ARHGAP8, COMT, PRKRA, STIL, MMUT, GATM, INTS10, RSRC2, SGK1, EIF2S2, SLC35F2, NDST2, PPP1R21, ARB2A, TTBK1, BTN3A3, FMNL1, SLC75A1,
OSBPL8, ZNF629, LRRC32, SNRPD3, RUNX2, GLOD4, QARS1, CPSF3, ATAD2B, SND1, OLFML3, HOMER3, PIK3C3, HLA-DOB, GNPTG, MTG1, NUP85, CHAC1, STX10, ANKRD16, PLXNB3, WWC2, CRYM, GOLGA2, TIGD5,
LYPLAL1, TEX14, ZNF275, NDUFB3, JTB, NUP62, METTL25B, AMOTL2, G3BP2, SF1, ENOPH1, RPL37A, KIAA0319L, RPL29, COPS8, SNX30, STARD6, KANSL1, VWA3B, MCOLN1, OPTN, RAP2B, RASGRP2, CRIP2, ATP6AP1L,
CXorf58, CWF19L1, LY6G5C, ZNF800, NET1, IBTK, PPP1R10, PSMB5, SMKR1, SURF6, SORD, ARMH1, BUB1B, HSPA9, GLB1, BMP4, ANKLE2, SLC9A8, CCZ1B, C8orf44, ZNHIT1, MTX1, RILP, NRBF2, ARHGEF10,
RSU1, DAZAP2, COTL1, CNOT2, TTC33, CDC42SE2, RPL37, ERCC6, VPS18, HNRNPLL, COQ9, XPO6, ERMP1, TRNP1, C7orf57, IRF3, SNX11, RELT, PPP1R14C, SRSF4, RCE1, ZNF224, ORAI2, LMBRD1, KIF20A,
MOB1A, SLCO4A1, DNAAF1, EN2, NSUN3, ATR, BMS1, NUP98, PHLDA1, SPTSSB, ELMO2, CYP51A1, LGR6, ELAVL1, PAPOLA, SMC4, CHCHD5, KIAA0753, SYNGR2, RPL28, PPA2, FZD5, CTNNAL1, DPP8, LRRFIP2,
NFIC, ARMC6, CASC3, VPS26A, NRK, CD164, KIAA0825, TMEM135, ZNF429, CAPZB, SLC2A8, ATP13A1, SAFB2, DHODH, EXOSC8, PLXNB2, ZNF585A, SETD2, TCF25, MRPS2, FMNL2, DNAJC17, KCNJ13, CEP295, KCNK13,
DGKA, CEP55, FADS1, SAMD10, SEC24A, TONSL, HOMER1, TXNRD3, ACER2, CREBBP, MTNAP1, EIF3H, RPP40, PREX1, RPN2, SUGP1, SUN1, ARHGAP26, STK17A, KHSRP, CCN5, NUDT16, YWHAG, ZSWIM4, EPB41L5,
SHPRH, CCM2, FBXO48, TUBG1, NEU1, ZNF773, DCAF11, RBX1, RPRD1A, STIMATE, KLHDC4, TMEM64, WASHC2C, ZGRF1, TRIM2, USP22, C12orf57, ZNF771, MISP3, BCL2L13, PHAF1, CLASRP, FOXN2, PPP1R12B, SAMD11,
MEIOB, BZW2, KPNA7, LRRC24, POLB, FANCB, TRMT10C, MRPL54, MPHOSPH10, NDUFB11, KCNAB2, FTCD, SLC35E1, RNF168, GPR137, PLEKHM1, SOCS4, DERPC, TOMM70, ADPGK, ZNF551, DHCR24, TRPC1, XRCC1, LYRM7,
KRABD4, SNAPC2, CALM1, DDX43, MYH10, GOLGA5, RFWD3, USP24, DNAJB1, RAD54B, TUSC1, B4GALT1, CIAO3, C1orf53, ACAP2, PITPNM1, SRSF6, XRCC5, SIPA1L3, NHP2, FLAD1, CCT2, RIOX2, EIF3G, LAPTM4B,
MACROD2, SLC9B1, RPL4, DUSP19, CBX7, PCGF3, PCF11, GPNMB, SCARB2, SH3GLB1, MAPK8, PPOX, OVOL1, ZNF783, BRD2, ST6GALNAC2, EPHX2, AXDND1, USPL1, TRIO, GADD45A, SBK1, THAP10, LENG1, DBNDD2,
WFDC3, MLLT1, RHBDD2, CPNE5, ZBTB4, EBAG9, EHMT1, FANCD2OS, LRP10, DHRS7, PTGES3, PFKL, CLP1, KIF2C, MAN1A2, FAM135B, ITGA3, RP9, NT5DC3, ERRFI1, CEP78, SLC4A1AP, ERVW-1, HK2, EEF1E1-BLOC1S5,
ATG5, PICALM, ZMIZ2, PALM2AKAP2, SKIC3, FBXW9, NUP43, MED25, BSCL2, PDLIM2, VPS29, TAF1A, LOC730098, GMCL1, GRWD1, TACO1, PIGP, PTPN12, ATP6AP1, CYB5D2, TMEM120A, MAGI3, ASB7, WDR54, RCC1,
AAGAB, NOXA1, METTL26, CCDC33, RPS6KB2, TMEM119, TSNAXIP1, MKRN2OS, ZBED8L, SYNRG, DAND5, ZNF484, CAPRIN2, PRRT2, SRGAP2, KLHDC8B, BRME1, NCAPH, PLA2G4F, TBC1D7, PTPN14, KPTN, RECQL5, GALE, CDCA2,
SEMA6A, RPS6, CERCAM, LMAN2, SEC11A, RXYLT1, SLC11A2, PRDM2, NUDT4B, MTREX, TFAP4, RNF187, ETFB, GLI3, IL10RB, CACNB3, TMED5, AGAP1, NHSL1, CSTB, SNX8, PMEL, NMRAL1, ARHGAP19, TRAPPC13,
CACFD1, CARMIL1, SDHA, TAFAZZIN, BMP8A, BCKDHA, CDK5R1, PDCD10, PRPF8, EIF2B3, ZNF169, SAT1, SERTAD1, DNAAF11, SHPK, MRS2, CFL1, UBE2N, OXCT1, CCNE2, CPSF4, BORCS7-ASMT, MACO1, OSBPL1A, RPS20,
KLHDC7A, CNOT8, HNRNPUL1, NOXO1, PPP3CB, ZNF235, TFF3, DRC3, TPP1, CCNK, C17orf58, ETFDH, LRFN4, SH3BP2, PIAS3, LRP5L, POLR1A, NELFB, CSDE1, TMEM17, ZNF708, ARAF, CCSER2, ACBD4, CCNJ,
KLC4, UBE2E2, SMARCC2, MYBBP1A, ELP6, TXNL1, CFAP73, RAI14, CALR3, HIVEP1, DCTN5, AGBL2, TEX2, BRAF, SPIRE2, C22orf46P, OS9, TPM1, WASHC5, CDHR3, BEND3, LEMD2, SLC35A1, RPL27A, LYRM9,
NAA35, PRAF2, TRPC4AP, ATG101, CSTPP1, CDK2AP2, FOXJ1, SRSF2, PEF1, TENT2, LRRC36, UQCC1, ZNF628, SQOR, RABGAP1L, SPAG5, ELOVL2, ATP5MG, PLCL1, LSM5, NFS1, KCNN3, LARP1, ZNF568, CSTF2,
WASF1, HMGB1, EVPL, APPL1, HDAC11, ALDOC, USP14, MEN1, HK1, CHST12, ATG9A, ZGPAT, RBM23, PLCB1, PSMD13, H2AC21, RBKS, ZKSCAN5, TAPBP, E4F1, FAF2, CYP4F3, MAP3K9, YBEY, GPRIN1,
TYW1B, PLAC1, NME2, CCDC59, ZNF273, SPTLC1, ZSWIM3, CRYBG1, FAM217B, NDUFA2, PRMT1, PITX3, MYORG, B3GALNT2, PCNX1, MND1, SSNA1, IGLV9-49, PEX10, NOL4, UPF2, ZNF610, NDUFB2, VAMP8, RPL7A,
ZNF587B, STRIP2, ARSK, TSKU, RNFT1, TRIM36, SEC16B, VPS4B, IER3, CATSPERG, NSG2, CARD14, RUMY2, MPP1, IGHV3-64, KIDINS220, C19orf47, USP35, LASP1, BET1L, CCDC83, RTF2, DUSP3, KANTR, THUMPD3,
PAK2, USP27X, CLN8, ZNF571, CLYBL, YIPF5, KIF1B, RIIAD1, FAM222A, PCDHGC3, IL27RA, MAML3, WWTR1, ZNF177, YAP1, PPM1D, PLEKHG5, ATG12, FANCD2, SLC9A1, ARG2, BAZ2A, METRNL, PAK4, SBF2,
DGUOK, XYLB, GPAT3, ICMT, RUBCN, NDUFAF3, TBCC, ZZEF1, PSPH, EIF2AK2, SLC39A7, GRPEL2, PITPNM2, PRELID2, TRAPPC2B, TRAM2, FBXO22, ZFAND1, PPP2R3A, PVALB, BCAS3, NAB2, SAYSD1, SPATA1, UQCC3,
CISD2, DUS2, TBC1D9, CBLN3, TOP2A, ARL17A, PDE7A, RPS6KB1, TLDC2, REEP1, IRF9, EPN3, TNPO2, UBXN6, SOD1, ZBTB8B, FAAP24, CDK9, CRLS1, LNPK, PCNX3, EIF3I, URM1, BAIAP2, RAB2B,
FBXO7, GCFC2, ECI1, CD82, RET, EEF1AKMT1, MRPS11, ANAPC13, TIGD4, SLC9A6, AHCYL1, PEX19, B3GLCT, CDC37L1, CCDC117, CCNG2, PLAG1, MAGI1, FSIP1, SSBP3, WSB2, RNF123, SNRPB, GIPC1, SMARCB1,
KIAA0513, DGCR8, EEF1A1, RPSA, RPS12, PKD1, FBLN1, COX7A2, BABAM1, HSD17B8, HLX, TTLL9, ZC3H11A, NAGK, FRAT1, ADAMTSL5, FSIP2, POU2F1, STK4, UBE2O, MRPS18C, IGFBP1, CDK12, ZNF319, KIF23,
PTRH2, ZSCAN5A, SPRING, C11orf24, SPECC1L, CRY2, FZR1, GNS, POLR1C, PUM3, ADPRHL1, TMEM170A, ALG14, TMEM208, ANXA4, RTEL1, LRFN2, RPL32, ATF3, TRAPPC6B, PEMT, NPTN, URB1, GSTZ1, GTF2I,
RPL35, RBM33, NFYA, ATP6V0D1, SLC39A8, HMG20B, RAD50, PLD6, STXBP4, BBX, ADAP2, SMAP1, RPL10, PFN2, SRP68, MAP2K7, RIMS1, LPCAT2, HSF2, UTRN, ACD, ATRIP, SMC5, VPS37B, CMYA5,
SAMD8, SETDB2, TPM3, CHMP3, DFFB, VCPKMT, FSTL5, SUV39H1, BAMBI, DLEU1, KMT5C, BLTP3A, HMGCS1, COPG2, ZNF599, UBE2Q1, SHISA2, PASK, ADCK2, NDUFAF5, ZMYM5, TKT, MUC1, RAPGEF1, SHLD3,
PPHLN1, TEX9, HSPH1, DIABLO, HIGD1A, PAPSS1, C11orf91, DNAL1, UTP23, VAPB, TDG, SELENOI, COQ6, DAZAP1, NUMB, LTV1, KCNF1, UFD1, CENATAC, SESN1, BICD2, EEF1G, KATNB1, ZNF507, HEATR5B,
SNX19, WHAMM, NOC3L, FAM216A, CAPN12, MFF, HERC4, GLMP, SLFN5, E2F8, JADE1, RBMS3, SATB1, TFDP1, BTBD3, SREBF1, TENT4B, ERCC2, FKBP8, WHR1, SELENBP1, UBXN11, XPA, IL17D, ARTN,
NISCH, FAM174B, HPS4, SRP9, RBM14, LYSMD2, LYSMD4, ZNF114, ATP5MC1, SLC46A2, NELFCD, ZNF552, MIX23, ELF2, SF3B6, SEC22A, S1PR2, PROCA1, DBN1, DDX3X, FBXW11, ANXA2R, SOWAHC, CCDC74A, GTF2F2,
NRXN2, OPA3, NDRG2, TBC1D17, ZNF70, WFDC12, ADAMTS17, KIF22, ZNF280C, SMIM5, RPP25L, WDR18, PRXL2A, KATNAL2, KCTD18, BASP1, GEMIN7, TIMM22, ARHGAP45, H2AC25, CTDSPL, PPIL6, RMND5B, POFUT1, KDELR1,
STXBP2, PSMD9, TBC1D16, DENND6B, RHOF, ANKRD37, RAPH1, WSB1, TRGV1, FAM220A, EDC4, HNRNPUL2, ATP6V1A, NUDT21, FBXW8, PHACTR4, VAT1, LARS2, SMPDL3A, ANKRA2, PIP5KL1, SLC19A1, AP3S1, ABHD17B, GPALPP1,
CEP15, NANS, ZNF428, TP53RK, IRGQ, WDR12, SMARCD3, TMEM128, FHL3, FAM124A, SLC25A3, TAS2R14, BAG4, HSPA5, CCDC150, OSR2, S100A10, ZNF317, WRAP53, CCDC137, STAT5B, LAMB1, FXR2, HSF1, C9orf78,
AHDC1, PPP2R5A, RCAN3, PAF1, DNAJB13, FAM151B, COIL, POP1, LOC102724159, ZNF14, KRTDAP, DHPS, PSMB1, ALDH6A1, TOB1, TAF12, PPP4R3B, AP1G2, TMED2, HCCS, TMEM25, ZNF766, MISO1, PARP3, ALDH3B1,
PTTG1IP, ZNF384, TMEM115, CIC, ZNF491, RASD2, SKA2, SLC68A1, AKNAD1, EVI5L, USP2, FREM2, USP19, ZNF846, POLR3B, VSTM2L, SNX14, SYNJ2, TBC1D30, SAE1, ID2, TADA3, U2AF1L4, ZNF843, XRCC2,
YY1, PLEKHF2, SNRNP35, DIP2B, SLC29A3, CPNE4, TMEM91, ZFYVE1, SPMAP1, BAZ1B, DYRK2, VCL, INTS6, TMEM97, LPIN1, IFT81, HNRNPL, SLC31A2, METTL22, VPS52, H2BC11, ZNF546, PGK1, CRKL, ALG5,
UBQLN1, RUMY1, PRKACA, NBPF9, HTATSF1, SIK3, NAA40, C18orf21, PNKP, NOL7, DTX1, RP2, MIDN, SP6, DDX39B, SEC63, PLBD2, BCL3, MED17, C17orf67, CLK3, SHFL, BCAM, MZT2A, TAOK3,
SLC35D1, CNPY2, ADAD2, TSSK6, UBR3, TMPO, TMEM42, ESAM, L2HGDH, GAS2L1, ZFP2, PIK3R2, CFAP20, MARVELD3, ITPRID2, ZNF217, TMCC2, KDM4B, LAS1L, RPL34, DSCC1, METTL9, TREX1, ATMIN, TCF7L1,
ZNF444, CEP83, RAB11FIP2, ING1, ING5, ARHGEF40, CRAT, SH3GL1, ATP6V1G2-DDX39B, MGST2, TPH2, MIB1, UPF3B, SLC31A1, CDCA4, ZNF630, IFNW1, RPL7L1, POLR1F, CYP26B1, ANKMY2, PCOLCE, MAP3K1, CCDC86, COPE,
C18orf54, ZNF17, MARK2, PPA1, DOP1A, COMMD8, TRIB1, RARG, EGR3, PPP1R15B, ENOX2, BLOC1S6, VAMP1, CARMIL3, TMEM132A, FMC1, ARHGAP4, NUB1, MTRFR, CAST, RNASE11, TOMM22, LIAT1, TMEM144, TRAPPC14,
MIOS, KRCC1, ESRRA, ABHD14A, ZFP41, REXO5, METTL5, SLC35B2, SLC24A3, TOR3A, PRRC2C, TTL, SLC7A5, SMC1A, TDP1, NPL, AARSD1, TPP2, CHRAC1, PABIR1, C1orf50, EFEMP2, ZNF555, B3GALT6, TDRKH,
METRN, SON, HOXC13, HGFAC, FAM120B, GPR21, MAPKBP1, PPAT, HYAL2, PSMB10, MEF2B, CSKMT, ATIC, PGS1, GGN, NME1, CDK10, CTPS1, HMGCLL1, EIF6, PLCB3, SNX17, RAB12, FOXA3, CELF1,
MISFA, WIPI1, CEBPB, FGFR2, SMAD2, NDC80, MVD, H2BC15, LTBP3, MORC2, PLRG1, ZNF28, UBA52, FGD1, COMMD4, ATP5MF, C17orf75, ECHDC2, PCED1A, NUDT14, ZNF320, PSD, TOMM20, C1orf52, PEDS1,
EXTL3, TEX264, GPR108, METTL23, SNRPD2, PDPK1, DCAF8, TPPP, ITIH4, TOLLIP, LRRC8E, FBXL14, OTUB2, PHF14, SEMA4C, OSGIN1, CYTH3, MTHFD2, ROGDI, TUBGCP6, TRIM68, SYNJ2BP-COX16, KSR2, CCDC126, SSC4D,
ERV3-1, DALRD3, ADCK5, TANK, RBM10, ADIPOR2, SETD9, CPTP, RTL6, CDK13, WASHC3, CERK, TRABD2A, TBL2, ACOX1, TCFL5, MRPL1, SEMA6C, TICAM2, KREMEN1, ENTREP3, CPD, DEPDC5, HOXB6, TMA7,
DNPH1, NASP, NCAM2, PRR15, NMRK1, INPPL1, PYM1, BRSK2, SUN2, PCGF2, TRIM8, XPO5, GPR17, TMEM147, CDC23, EME1, TMEM217, WASF2, TPCN1, TRIM28, OSGIN2, SOCS7, C2orf76, KATNBL1, CYP20A1,
TYW1, ANKZF1, WBP2, GLDN, ATPAF1, DMWD, ABCC3, KLHL12, SLC25A12, G2E3, GNAS, MYO1B, SLC35B3, UBQLN4, KCNQ2, KCMF1, CES3, ESRRG, CFAP221, C19orf73, GDF9, PRIM1, ASXL2, SLC38A12, DHX15,
ZNF619, PLEKHG2, ST3GAL3, ZNF367, CYP2R1, DSN1, FASN, FMO4, FAM199X, DNLZ, RAB19, SAPCD2, CAP1, ZDHHC20, ZWILCH, KIF2A, DESI2, NDUFB5, HNRNPH1, RAB3IP, UNC5B, STK11IP, DHX37, PPP1CC, ELK4,
IREB2, NCDN, TMEM232, PGBD3, DNAI3, CBFB, MRPL17, ANKRD53, ZNF32, TRIP13, CXCL16, RBBP9, REST, DPH5, KLHL23, DAB1, DGKE, ABCB9, KIAA0319, IST1, TEAD1, METAP1, GDI1, PHKB, HLCS,
SYNCRIP, DR1, SPICE1, CENPS-CORT, ZNF691, NRG3, LSM7, MNX1, TMEM18, EGLN2, STK26, MAP4, ARFRP1, CNOT11, TFIP11, RTKN, GPR107, ESRP2, GRAMD1B, TTC7A, REXO4, BTBD2, NDUFC2, TGIF2, KDM5C,
MTFR1, RNF5, MBOAT7, TMEM50B, MPV17, ATP6V1G2, DLX3, POLR2D, KBTBD4, IFT27, TBX6, R3HDM2, SLC2A4, LIX1L, SLC12A5, GFI1B, ETV3, RPL27, KIF14, SMARCA2, NSMCE1, SEPTIN3, DCTN1, BUB1, DAAM1,
PUS7L, FBXO16, SMAGP, ATP5PD, CACYBP, RARS2, YIPF2, NVL, DICER1, MIS18BP1, NSDHL, DNMT3B, ZNF324, SELENOK, DUSP5, RBMS1, RPS27, ARHGAP40, VPS51, LRRC42, ETFRF1, FCHSD2, MCUB, MAP3K8, MED8,
DBF4, STAG2, AP1S1, GFM1, AKIRIN1, CCT5, ERCC5, YBX1, TCTN3, AFF1, ATP8A1, PRR11, VPS45, SEC22B, REV1, ZNF638, OTUD3, COG3, ABI1, COBL, SLC27A1, CYB5R1, SCLY, OPA1, ERBB3,
PHYHIPL, DCTN4, NPC2, GON7, MAD1L1, EXPH5, STK3, QSER1, COL9A3, ZNF274, RALB, CLDN3, TNFAIP1, NOTCH1, POLR3E, PAFAH1B3, KIN, SCRN2, CHAF1B, TMEM234, ZNF770, ZFP1, SUPT7L, TMEM52, MRPL46,
TCF3, TSPAN7, SPEF1, SLC35C1, URGCP, CITED4, LAMB3, PODXL2, NAE1, MED20, RNF157, PCK2, PACSIN1, PAPOLG, ADAMTS9, RGS10, ACTRT3, ZNF75A, ATP6V1C1, HYOU1, ETAA1, UBE2J2, ZNF321P, RTL10, ME2,
SLC7A1, CCDC3, TSPAN3, DCUN1D2, C22orf23, ZNF276, HDAC7, LMTK3, TTLL10, SNRPE, COQ2, SLC25A39, MARCHF2, BRMS1L, SURF4, EIF3K, RPL5, EFCAB13, OSBP2, ARFGEF3, RMND5A, CES2, LDHA, CSNK1G1, CTSD,
TMEM43, CHD8, YPEL2, TXNL4A, NDUFS1, LRRC20, VRK1, CCNL2, UXT, ZNF570, RBMX2, GPR15, CLK4, NPHS1, PCYOX1, UBE2H, PDHA1, HDAC6, WDPCP, TLL2, TENT5A, AK3, MNS1, SPPL2A, EMC10,
PDGFA, TRRAP, DNASE1L1, LAMTOR3, EIF4A1, SNRPF, MFSD6, TRAFD1, EIF5A, MED15, TMEM14B, ZNF408, TEAD2, SPESP1, GRIN1, TRMT1, ABCD1, ZNF614, POLR3D, WDR70, PLEKHO1, CRCP, AP4M1, INHA, KLHDC2,
CFDP1, AGPAT2, RAPGEF5, GCN1, PIWIL2, KLRG2, CLCN7, ATP6V0A2, DCBLD1, DNTTIP1, APLF, SS18L2, ZNF91, BRD8, DET1, ADAMTS7, CAPZA1, MELK, SPAG8, CIMAP3, MAN1C1, TSPYL1, CSH2, VPS37D, ZNF768,
CMC4, POLR2J, NR4A1, PTPRU, CCDC91, ICE2, PTPN18, RTTN, MORF4L2, SNAI3, PRDX5, RHBG, FAM32A, YIPF4, DHX34, ATP5F1E, SSH2, ZFPM1, ZYG11B, SYNDIG1L, WDR53, MTSS2, ATAD3B, HNRNPA3, ACOT13,
WDR4, HOXA6, GRIPAP1, LAMA5, CCDC32, HEATR5A, ZNF707, LARS1, GPATCH11, ZNF227, NPAT, HSF4, ZFP30, H2BC5, SEMA4D, JPT1, PRPF38B, GARIN5B, CDH1, ZFC3H1, ARL2BP, WTAP, CNDP2, ARHGAP11B, BICDL2,
CYP4B1, TBCA, TUBGCP2, NFX1, GSR, DNAJC19, ATF7-NPFF, GAR1, HPS6, PALS1, CYCS, DNAH7, ZKSCAN1, PPP1R37, RASAL1, FAM89B, HROB, VDAC3, CD55, THNSL1, ENTPD8, FBXO25, KCTD3, ARPC1A, GPSM3,
SGTA, HAS2, TP53BP1, ISG15, LPAR2, NDUFAF4, CELSR1, MINDY2, RETREG2, MBD2, JAKMIP1, RBM47, C6orf141, P2RX4, KLHL24, ANXA2, TMEM223, RAP1GAP2, PNPLA6, RIPOR1, FBXO41, OAT, IL17REL, KYAT3, MRPL14,
KIF18A, DLL1, PPM1E, ZCCHC24, PGRMC2, RANBP17, RABGAP1, TRAPPC3, ILKAP, NR2F1, DAGLA, SPATA20, NEDD9, KLHL25, MBNL1, MRGBP, HSH2D, MCAM, KIF4A, CDK3, ELMOD3, SMIM12, IMPDH2, APH1A, C2orf42,
DAPK3, ALG12, IMP3, FAM167A, PAICS, HGH1, SEC23B, FAM234A, ADGRL1, MATR3, ASNS, RPP30, CDC42SE1, MAVS, BUB3, EIF4E2, LAP3, DIAPH3, ACVR1C, POLR1E, DYNLRB1, PIP5K1A, AFG3L2, PRDX6, IQGAP3,
GRK4, LMF2, ACADSB, STRIP1, VEPH1, SMAD4, SMTN, ZMYM6, ATP5MC2, TRAV41, UBE2F-SCLY, NPEPPS, KPNA1, TBP, CMTM3, HSPD1, MRPL55, SLC30A6, ARF6, PXT1, GGACT, SYP, ARRDC2, EIF3F, RAB5B,
LCA5, MTMR14, KIF21A, MRM1, KDELR2, TZMP1, KCND3, FAM20C, RMI2, CUL4A, PDCD2L, PGM3, ZCCHC17, SLC39A9, IER3IP1, CCDC106, MAOA, CDC25B, SRCAP, PPIE, CFAP54, TNS2, PRELID3B, ZNG1C, TOP1MT,
SEPTIN4, SVIL, ZSCAN22, TMC5, SMG8, SP3, KIF5C, CDC6, RAB28, PTPRS, TOMM34, INSIG2, DYNC2I1, BDP1, STK38, CSRP1, FZD1, FKBP3, SCLT1, GUCD1, WDR13, NSUN6, KRR1, OVCA2, CANX,
VDAC1, CFAP263, ZC3H3, RANBP10, CDS1, HJURP, NIF3L1, TEDC1, KIF27, MRI1, CHP1, LRIF1, CYP27A1, TRMO, ANKRD34A, BLOC1S3, BARHL1, MRPS14, NDUFAF8, FAM174C, HERC5, ATP2A2, BATF2, DORIP1, LRCH4,
LMNA, SGO2, ZNF136, COMTD1, BBS12, USP3, NPRL2, ZNF285, SRA1, AAMDC, HSPA1L, RELA, CHCHD4, DYRK1B, YDJC, DTD2, CIBAR2, EIF1, RPS21, UBE2S, B9D1, MTMR4, RGS16, EVI5, UBA2,
SDK2, ARF1, SEMA4F, RABGGTA, STX18, DHRS1, ZDHHC5, PTK6, FEM1C, UBE2R2, IFT20, FN3KRP, IGF1R, TBC1D14, HTT, NEB, SNRNP200, SERAC1, FAM47E, USP8, CHCHD3, MANEAL, DHFR, TMX1, ARGLU1

Transcription factor: TET2 (tet methylcytosine dioxygenase 2)
